# positive regulation of follicle-stimulating hormone secretion

Organism: Rattus norvegicus
Source: Gene Ontology annotations
Aspect: biological process
Evidence codes: IEA electronic annotation; IEP expression pattern; IMP mutant phenotype; ISO sequence orthology; ISS sequence or structural similarity

Any process that activates or increases the frequency, rate or extent of the regulated release of follicle-stimulating hormone.

Genes annotated directly (5):
- Lep (leptin): involved in, IEP PMID:19112389
- Inhbb (inhibin subunit beta B): involved in, ISS; IEA; ISO
- Smad4 (SMAD family member 4): acts upstream of or within, ISO
- Foxl2 (forkhead box L2): acts upstream of or within, ISO
- Acvr2a (activin A receptor type 2A): involved in, IMP PMID:11861519

Identifier: GO:0046881
Synonyms: positive regulation of follicle stimulating hormone secretion; up regulation of follicle-stimulating hormone secretion; up-regulation of follicle-stimulating hormone secretion; upregulation of follicle-stimulating hormone secretion
Parent terms: is a positive regulation of gonadotropin secretion; is a regulation of follicle-stimulating hormone secretion
Regulates: positively regulates follicle-stimulating hormone secretion
